Zfp646 (zinc finger protein 646)
Mus musculus, DoRothEA, low-confidence levels D and E

Confidence scale: A (highest, curated) to E (lowest, predicted from motifs or co-expression)

Confidence E, positive mode of regulation (416):
Brd1, Zfp712, Harbi1, Sirt7, AU040320, Ube2q1, Nop9, Galns, Setd1b, Tecpr2, Brpf1, Ccdc71, C2cd2l, Plk1, Frat1, Cd180, Bcdin3d, Cant1, Tmub2, Fam32a, Xkr8, Zkscan4, Wipf2, Nsun5, Nelfb,
Htt, Vma12, Cactin, Zswim8, 2310011J03Rik, Zfp786, Trim11, Wdr5, Dgcr8, Avil, Zkscan3, Mto1, Dhx8, Zbtb45, Ap5s1, Retreg3, Tprn, Arhgef18, Tepsin, Vps33a, Zxdc, Isg20l2, Zfp212, Fam193a, Kctd21,
Fbh1, Zfp459, Tfip11, Zswim1, Edc4, Zscan20, Ddx23, Ap5z1, Keap1, Hps6, Cstf1, Jade2, Atf6b, Armc7, Ip6k1, Patz1, Gpank1, Ptpn18, Kmt2b, Zfp526, Nup62, Wasf2, Alkbh4, Clcn7, Ccdc142,
Tirap, Nagpa, Hinfp, Mrps2, Dpf2, Commd5, Prrc2a, Tnrc18, Taok2, Arhgap27, Tysnd1, Sphk2, Pigo, Abcc10, Tor2a, Ogfod2, Ube2o, Alg12, Mavs, Wdr81, Atg9a, Zscan22, Ubn1, Trim41, Trmt44,
Tmem115, Gga1, Usp19, Akt1s1, Fbrs, Rnf44, Raver1, Khnyn, Rexo1, Rpp38, Zscan25, Vrk3, Lrrc14, Nme6, Yipf3, Cyren, Fbxo41, Phka2, Zfp317, Zfp324, Chtf8, Ankrd52, Mcm3ap, Tmem127, Peg12,
Klhl36, Zfp408, Zfp202, Atp13a1, Phrf1, Fbxl8, Zfyve1, Maml1, Aste1, Tmco6, Gpn2, Mterf1b, Brap, Wdtc1, Baz2a, Bag6, Arid1a, Ppm1f, Lsm14b, Cherp, Spata2, Tbcc, Zfp830, Med26, Ndor1,
Pcgf1, Dbr1, Natd1, Fiz1, Dnal4, Gemin4, Slc7a6os, Zbtb40, Tarbp2, Pcnx3, Zbtb3, Rpap1, Zfp689, Zfp661, Zfp319, Homez, Rnf40, Wdr83, Kctd5, Rpusd1, Crnkl1, Nosip, Mtx1, Gmip, Zfyve26,
Kat14, Zfp764l1, Ap5b1, Trim56, Kmt2d, Sh3bp5l, Gcc1, Scap, Clk2, Trim35, Arhgef11, Apba3, Atxn7l3, Nup214, Socs7, Wdr5b, Ncoa5, Cybc1, Cln3, Zc3h10, Unkl, Snx11, BC005537, Wrap53, Jrk,
Mcm7, D17H6S53E, Zfp142, Slc12a9, Zfp729a, Ncapd2, Zscan29, Zfp759, Ctdsp2, Tigd5, Ctdp1, Ttc9c, Ccdc97, Hif1an, Sart3, Dpp9, Vps11, Zfp41, Zfp740, Bloc1s3, Rab35, Snrnp35, Mbd6, Lrwd1, Acin1,
Rnf34, Rer1, Rae1, Gpatch3, Ftsj3, Ube3b, Iba57, Tmem79, Wdr24, Fbxl18, Ube2j2, Extl3, Zfp668, Gga3, Klhl12, Trim65, Med18, Spns1, Zfp282, Fbxo46, Mcoln1, Map2k7, Slc29a3, Ctns, Def8,
Arfgap2, Srcap, Spout1, Ints5, Map3k3, Ppp6r1, Tfap4, Tmem250, Sugp1, Madd, Retreg2, Vps16, Upf1, Gcn1, Fadd, Setdb1, Zc3h18, Tars2, Mindy1, Zfp748, Plekhm1, Elmod3, Naif1, Pars2, Ep300,
Fgd2, Zfp592, Poldip3, Edc3, Zswim3, Pygo2, Prr14l, Polg, Stat2, Rhof, B9d2, Mthfsd, Zfp687, Gigyf1, Xpc, Smcr8, Wdr53, Tada2b, Cep85, Dcaf7, Smg7, C2cd3, Neurl4, Zfp623, Chd8,
Brf2, Wdcp, Trafd1, Mrm1, Brd2, Pgs1, Vps26c, Smug1, Kdm4b, Zfp473, Kdm4a, Mettl25b, Mark2, Mtg2, Camta2, Dcaf4, Daxx, Sp1, Cpsf7, Tti2, Sympk, Pink1, Mterf1a, Ccnf, Dok1,
Mepce, Slc5a6, Zfp263, Tektip1, Taf8, Bahd1, Timm29, Rexo4, 3110040N11Rik, Edem2, Nfrkb, Zfp213, Tssk6, Slc38a7, Plekhn1, Ccdc137, Prr12, Zfp65, Tbc1d13, Ambra1, Mob3a, Zc3h7b, Prdm4, Dhx16, Phaf1,
Szt2, Scaf1, Zfp729b, Crebbp, Eif1ad, Rnf31, Cyb561d1, Hectd3, Dido1, Sh2b1, Zfp764, Mgrn1, Ehmt1, Hps1, Tex261, Fam222b, Asb1, Armc5, Prpf6, Bap1, Mettl13, Cdan1, Snx15, Cad, Tnfaip8l2,
Men1, Mocs3, Pnpla6, Cep76, Nmt1, Prss36, Zbtb39, Lhx4, Mon1b, Zc3h4, Zfp746, Pkd1, Tjap1, Eya3, Sec24c, Zfp384, Cyb561a3, Apex2, Tmem101, Ccdc127, LTO1, Flot2, Fbxl19, Ptpn23, Cep250,
Zfp174, Zfp458, Pes1, Mbd1, Tradd, Gtf2f1, Fkbp15, Zfp574, Sofu1, Syvn1, Gemin6, Zfp558, Pole, Fancf, Helz2, Zdhhc7
